Organism: Danio rerio
Source: FishEnrichr library GO Biological Process GeneRIF Predicted zscore
Set type: genes predicted for the term from their co-expression with genes already linked to it

Genes (93):
pdlim5a, her7, nkx2-5, bmp4, tbx5a, lef1, flt1, il6st, tgfb1a, gata4, yap1, mmp11b, klf2b, macf1a, kdrl, notch1b, trpv4, srgap2, kcnh6a, igf2b, prdm5, aqp8a.1, mcamb, foxo4, dusp6,
mical2a, epas1b, tmem88a, tbx20, lrrc39, rhoua, kank3, tgfb3, msrb3, actn2b, tie1, hspb7, fosl2, fgf24, egfra, ednraa, amotl2a, rnf207b, zdhhc16a, csrp1a, robo4, ldb3a, sox18, tll1, zbtb4,
mul2, smad3a, tpm4a, lrp5, ltbp3, esama, cdh5, abrab, atf6, tnnt2a, slc4a3, myo1ea, tgfb2, abcc6a, bag3, kdr, mustn1b, nppb, bmp10, heg1, trib3, adgra2, ppp2r3a, ahr2, popdc2,
klf6a, qkia, itga5, myo1cb, smad7, nppa, gata5, stat3, hes1, hspb11, snw1, eng, ccdc80, popdc1, sox7, brd2a, tbxta, egfl7

Gene set: regulation of intracellular signal transduction (GO:1902531)
